double-strand break repair
Homo sapiens, miEAA, miRPathDB GO Biological process mature

microRNAs (14):
hsa-miR-543, hsa-miR-221-3p, hsa-miR-361-5p, hsa-miR-223-3p, hsa-miR-192-5p, hsa-miR-708-3p, hsa-miR-100-5p, hsa-miR-18a-5p, hsa-miR-133a-5p, hsa-miR-193b-3p, hsa-miR-215-5p, hsa-miR-1296-5p, hsa-miR-615-3p, hsa-miR-34a-5p
